Relations of Homo sapiens PDGFRB in curated interaction databases, through Pathway Commons

PDGFRB interacts with A2M (IntAct/BioGRID) [PMID 35384245]; ABCD4 (IntAct/BioGRID) [PMID 28514442]; ABL1 (BioGRID) [PMID 19275932]; ABL2 (BioGRID) [PMID 19275932]; ACBD3 (IntAct/BioGRID) [PMID 35384245]; ACVR2B (IntAct/BioGRID) [PMID 28514442]; ADAM10 (IntAct) [PMID 26686862]; AHSA1 (IntAct/BioGRID) [PMID 35384245]; ALDH3A2 (IntAct/BioGRID) [PMID 35384245]; ANKLE2 (IntAct/BioGRID) [PMID 28514442]; APP (IntAct) [PMID 32814053]; ARAF (HPRD) [PMID 15763428]; ARF4 (IntAct/BioGRID) [PMID 35384245]; ARF5 (IntAct) [PMID 31585087]; ARHGAP35 (IntAct) [PMID 31585087]; ARHGEF10 (IntAct/BioGRID) [PMID 35384245]; ARHGEF2 (IntAct/BioGRID) [PMID 35384245]; ATAD3B (BioGRID) [PMID 35384245]; ATP6V0C (IntAct) [PMID 1334459]; ATR (IntAct/BioGRID) [PMID 28514442, 33961781]; BAG1 (HPRD) [PMID 8947043]; BCLAF1 (IntAct/BioGRID) [PMID 26496610]; BIRC3 (BioGRID) [PMID 30948266]; BMPR1A (IntAct/BioGRID) [PMID 28514442]; CALM1 (BioGRID) [PMID 35384245].
PDGFRB interacts with CALM2 (IntAct/BioGRID) [PMID 35384245]; CALM3 (BioGRID) [PMID 35384245]; CANX (IntAct/BioGRID) [PMID 35384245]; CAV1 (BioGRID) [PMID 10066366]; CAV3 (BioGRID) [PMID 10066366]; CBL (BIND/IntAct/HPRD) [PMID 10514377, 17620338]; CBLB (BioGRID/HPRD) [PMID 12177062, 27048651]; CD9 (IntAct) [PMID 26686862]; CDC37 (IntAct/BioGRID) [PMID 25036637, 35384245]; CDCA3 (IntAct/BioGRID) [PMID 35384245]; CDK5RAP3 (IntAct/BioGRID) [PMID 35384245]; CEP76 (IntAct/BioGRID) [PMID 32296183]; CGRRF1 (IntAct/BioGRID) [PMID 28514442]; CKAP4 (IntAct/BioGRID) [PMID 35384245]; CLTC (BioGRID) [PMID 23836884]; CLU (IntAct/BioGRID) [PMID 35384245]; CMKLR2 (IntAct) [PMID 31585087]; COPA (BioGRID/HPRD) [PMID 9207175]; COPB1 (HPRD) [PMID 9207175]; CPD (IntAct/BioGRID) [PMID 35384245]; CRK (BIND/IntAct/BioGRID) [PMID 2173144, 10733900]; CRKL (IntAct/BioGRID) [PMID 23397142]; CSF1R (BioGRID) [PMID 33961781]; CTDNEP1 (IntAct/BioGRID) [PMID 28514442]; DDRGK1 (IntAct/BioGRID) [PMID 35384245].
PDGFRB interacts with DEPDC1 (IntAct/BioGRID) [PMID 28514442, 33961781]; DLG5 (IntAct/BioGRID) [PMID 35384245]; DNAJB11 (IntAct/BioGRID) [PMID 35384245]; DNAJC16 (IntAct/BioGRID) [PMID 35384245]; DST (IntAct/BioGRID) [PMID 35384245]; EGFR (BioGRID/HPRD) [PMID 7531698, 9506992]; EHBP1 (IntAct/BioGRID) [PMID 35384245]; EIF2AK2 (BioGRID/HPRD) [PMID 11350938]; EPCAM (IntAct/BioGRID) [PMID 35384245]; EPHA2 (IntAct/BioGRID) [PMID 35384245]; EPHB1 (BIND) [PMID 7689724]; ERBB2 (BioGRID) [PMID 7531698, 30898150]; ERRFI1 (BioGRID) [PMID 19815557]; ETV6 (BioGRID) [PMID 22262849]; FAM171A1 (IntAct/BioGRID) [PMID 35384245]; FAM171A2 (IntAct/BioGRID) [PMID 35384245]; FANCD2 (IntAct/BioGRID) [PMID 35384245]; FANCI (IntAct/BioGRID) [PMID 35384245]; FARP1 (BioGRID) [PMID 33961781]; FGD6 (IntAct/BioGRID) [PMID 26496610]; FGFR1 (BioGRID) [PMID 19339244]; FNDC3A (IntAct/BioGRID) [PMID 28514442]; FOXK1 (IntAct/BioGRID) [PMID 26496610, 28514442, 33961781]; FOXK2 (IntAct/BioGRID) [PMID 28514442, 33961781]; FRS2 (BioGRID) [PMID 19339244].
PDGFRB interacts with FYN (IntAct/BioGRID/HPRD) [PMID 1661130, 1696179, 7520528, 7685273, 7687537]; GAB1 (IntAct/BioGRID/HPRD) [PMID 14973141, 35384245]; GABPB1 (IntAct) [PMID 31585087]; GOLGA2 (IntAct/BioGRID) [PMID 35384245]; GOLGA3 (IntAct/BioGRID) [PMID 35384245]; GOPC (IntAct/BioGRID) [PMID 35384245]; GORASP2 (IntAct/BioGRID) [PMID 35384245]; GRB10 (IntAct/HPRD) [PMID 9006901, 10454568]; GRB14 (BioGRID/HPRD) [PMID 8647858]; GRB2 (IntAct/DIP/BioGRID/HPRD) [PMID 7486683, 7935391, 9362449, 10026169]; GRB7 (IntAct/BioGRID) [PMID 8940081]; GRK2 (BioGRID) [PMID 12381737]; HELLS (IntAct/BioGRID) [PMID 28514442]; HGS (IntAct/BioGRID) [PMID 35384245]; HIF1A (BioGRID) [PMID 33961781]; HIP1 (BioGRID) [PMID 23836884]; HIP1R (BioGRID) [PMID 33961781]; HLA-A (IntAct/BioGRID) [PMID 35384245]; HSD17B12 (IntAct/BioGRID) [PMID 35384245]; HSF1 (BioGRID) [PMID 36339263]; HSP90AA1 (IntAct/BioGRID) [PMID 22939624, 25036637, 33961781]; HSP90AA5P (BioGRID) [PMID 33961781]; HSP90AB1 (IntAct) [PMID 22939624]; HSP90AB4P (BioGRID) [PMID 33961781]; HSPA1A (BioGRID) [PMID 35384245].
PDGFRB interacts with HSPA1B (BioGRID) [PMID 35384245]; HSPA7 (BioGRID) [PMID 35384245]; HSPD1 (IntAct) [PMID 7876130, 31585087]; HUS1 (IntAct/BioGRID) [PMID 28514442]; HYOU1 (IntAct/BioGRID) [PMID 35384245]; IFNA1 (IntAct) [PMID 7545675, 31585087]; IFNA13 (IntAct) [PMID 7545675, 31585087]; IL1R1 (IntAct/DIP) [PMID 16477012]; INF2 (IntAct/BioGRID) [PMID 35384245]; INTS4 (BioGRID) [PMID 33961781]; IRF8 (BioGRID) [PMID 22262849]; ITGB3 (BioGRID) [PMID 10964931]; JAK1 (HPRD) [PMID 8657151]; JAK2 (HPRD) [PMID 8657151]; KCNC2 (IntAct) [PMID 31585087]; KCNJ16 (IntAct) [PMID 31585087]; KCNK1 (IntAct) [PMID 31585087]; KDR (IntAct/DIP) [PMID 18997771]; KHDRBS1 (IntAct) [PMID 7537265]; KLHL12 (IntAct/BioGRID) [PMID 25416956, 32296183]; KPRP (IntAct/BioGRID) [PMID 32296183]; KRT31 (IntAct/BioGRID) [PMID 32296183]; KRT34 (IntAct/BioGRID) [PMID 32296183]; KRTAP10-9 (IntAct/BioGRID) [PMID 32296183]; KRTAP12-3 (IntAct/BioGRID) [PMID 32296183].
PDGFRB interacts with KRTAP4-12 (IntAct/BioGRID/HPRD) [PMID 16189514]; LACC1 (IntAct/BioGRID) [PMID 28514442]; LAPTM4B (IntAct) [PMID 25594178]; LCOR (IntAct) [PMID 35914814]; LIFR (IntAct) [PMID 31585087]; LRBA (IntAct/BioGRID) [PMID 35384245]; LRIG2 (IntAct) [PMID 30015847]; LRP6 (IntAct/DIP) [PMID 21245321]; LTN1 (IntAct/BioGRID) [PMID 35384245]; MAP7 (BIND) [PMID 15889147]; MET (IntAct/BioGRID) [PMID 35384245]; MFGE8 (BioGRID) [PMID 21868707]; MIA3 (IntAct/BioGRID) [PMID 35384245]; MON2 (IntAct/BioGRID) [PMID 35384245]; MRPS31 (IntAct/BioGRID) [PMID 35384245]; MYO1E (IntAct/BioGRID) [PMID 26496610]; NCK1 (BIND/IntAct/BioGRID/HPRD) [PMID 1333047, 7692233, 8890167, 9362449, 10026169]; NCK2 (IntAct/BioGRID) [PMID 9737977, 10026169, 11027258]; NDUFA4 (IntAct/BioGRID) [PMID 35384245]; NEDD4 (BioGRID) [PMID 19953087]; NFKB1 (HPRD) [PMID 16456542]; NHERF1 (IntAct/BioGRID/HPRD) [PMID 11046132, 16456542, 23397142, 24012959]; NHERF2 (IntAct/BioGRID/HPRD) [PMID 16456542]; NOP9 (IntAct/BioGRID) [PMID 28514442, 33961781]; NRSN2 (BioGRID) [PMID 33961781].
PDGFRB interacts with NTPCR (IntAct/BioGRID) [PMID 35384245]; NTRK1 (BioGRID) [PMID 25921289]; NUP210 (IntAct/BioGRID) [PMID 35384245]; PCDH7 (IntAct/BioGRID) [PMID 35384245]; PDAP1 (HPRD) [PMID 11331882]; PDCD6IP (BioGRID) [PMID 17082185]; PDE3B (IntAct/BioGRID) [PMID 28514442]; PDGFA (IntAct) [PMID 7679113]; PDGFB (IntAct/DIP/BioGRID/HPRD) [PMID 7679113, 10806482, 11297552, 11903042, 17470632, 17981115 and 3 more]; PDGFC (IntAct/DIP) [PMID 11297552]; PDGFD (HPRD) [PMID 14514732]; PDGFRA (IntAct/BioGRID) [PMID 2542288, 7523122, 11331882, 28514442, 33961781, 35384245]; PDIA4 (IntAct/BioGRID) [PMID 35384245]; PDXDC1 (IntAct/BioGRID) [PMID 35384245]; PFKP (IntAct/BioGRID) [PMID 35384245]; PIK3C2B (IntAct/HPRD) [PMID 10805725]; PIK3CA (HPRD) [PMID 8702949]; PIK3R1 (BIND/IntAct/DIP/BioGRID/HPRD) [PMID 1314164, 1330535, 7486683, 7531698, 7536927, 7678051 and 19 more]; PIK3R2 (BIND/IntAct/BioGRID/HPRD) [PMID 1330535, 11172806, 16456542, 35384245]; PIK3R3 (BIND/IntAct/BioGRID/HPRD) [PMID 11172806, 16456542, 25241761]; PKP2 (BioGRID) [PMID 33961781]; PLAUR (BIND) [PMID 15889147]; PLCG1 (BIND/IntAct/DIP/BioGRID/HPRD) [PMID 1396585, 7486683, 7678051, 7876130, 8388538, 8443409 and 8 more]; PPM1L (IntAct/BioGRID) [PMID 28065597]; PPP2CA (IntAct) [PMID 11576548].
PDGFRB interacts with PRDX2 (HPRD) [PMID 15902258]; PRKAB2 (IntAct) [PMID 31585087]; PRKDC (IntAct/BioGRID) [PMID 35384245]; PTEN (IntAct/BioGRID/HPRD) [PMID 14718524, 16456542, 24012959, 25241761]; PTK2 (HPRD) [PMID 10806474]; PTK7 (IntAct/BioGRID) [PMID 35384245]; PTPN1 (IntAct/HPRD) [PMID 7545675, 9355745, 12614164, 19167335]; PTPN11 (BIND/IntAct/BioGRID/HPRD) [PMID 7530043, 7688466, 7691811, 8119896, 8183548, 8538796 and 5 more]; PTPN12 (IntAct) [PMID 12614164, 19167335, 21376233]; PTPN2 (HPRD) [PMID 14966296]; PTPN22 (IntAct) [PMID 19167335]; PTPN6 (IntAct/BioGRID) [PMID 9452499, 19167335]; PTPRB (IntAct) [PMID 19167335]; PTPRC (IntAct) [PMID 19167335]; PTPRE (IntAct) [PMID 19167335]; PTPRG (IntAct) [PMID 19167335]; PTPRJ (IntAct/HPRD) [PMID 10821867, 12062403, 19167335]; PTPRK (IntAct) [PMID 19167335]; PTPRO (IntAct) [PMID 19167335]; PTPRR (IntAct) [PMID 19167335]; PTPRS (BioGRID) [PMID 33961781]; PYGB (IntAct/BioGRID) [PMID 35384245]; PYGL (IntAct/BioGRID) [PMID 35384245]; QSOX2 (IntAct/BioGRID) [PMID 35384245]; RAB10 (IntAct/BioGRID) [PMID 35384245].
PDGFRB interacts with RAB11FIP5 (IntAct/BioGRID) [PMID 35384245]; RAC1 (BioGRID) [PMID 31871319]; RAC2 (BioGRID) [PMID 31871319]; RAF1 (IntAct/BioGRID) [PMID 2475255, 23397142]; RASA1 (BIND/IntAct/DIP/BioGRID/HPRD) [PMID 1314164, 1375321, 1385407, 2157284, 7486683, 8382774 and 3 more]; REXO4 (IntAct/BioGRID) [PMID 35384245]; RHOF (BioGRID) [PMID 31871319]; RIN1 (BioGRID) [PMID 12783862]; RNF4 (BioGRID) [PMID 29180619]; RPS27A (DIP) [PMID 21245321]; RPS6KB1 (BioGRID) [PMID 16640565]; RPS6KB2 (BioGRID) [PMID 16640565]; S1PR1 (BioGRID/HPRD) [PMID 12480944]; SCFD1 (IntAct/BioGRID) [PMID 35384245]; SCYL3 (IntAct/BioGRID) [PMID 35384245]; SEC24A (IntAct/BioGRID) [PMID 35384245]; SEC24B (IntAct/BioGRID) [PMID 35384245]; SEC61A1 (IntAct/BioGRID) [PMID 35384245]; SEC63 (IntAct/BioGRID) [PMID 35384245]; SEPTIN6 (IntAct/BioGRID) [PMID 35384245]; SEPTIN8 (IntAct/BioGRID) [PMID 35384245]; SH2B2 (IntAct/BioGRID) [PMID 9989826]; SH3KBP1 (IntAct/BioGRID/HPRD) [PMID 12177062, 35384245]; SHB (BIND) [PMID 7537362]; SHC1 (BIND/BioGRID/HPRD) [PMID 8195171, 8890167].
PDGFRB interacts with SLA (IntAct/BioGRID) [PMID 9742401, 18193084]; SLC3A2 (IntAct/BioGRID) [PMID 35384245]; SNTB1 (IntAct/BioGRID) [PMID 35384245]; SNTB2 (IntAct/BioGRID) [PMID 35384245]; SNX1 (BioGRID/HPRD) [PMID 9819414]; SNX2 (BioGRID/HPRD) [PMID 9819414]; SNX4 (BioGRID/HPRD) [PMID 9819414]; SOCS1 (BIND/HPRD) [PMID 10022833]; SRC (BIND/IntAct/BioGRID/HPRD) [PMID 2173144, 7678051, 7685273, 17158602, 17785434, 18315570]; SRPRB (IntAct/BioGRID) [PMID 35384245]; ST13P4 (IntAct/BioGRID) [PMID 35384245]; STAM2 (IntAct/BioGRID) [PMID 35384245]; STAT1 (IntAct/BioGRID/HPRD) [PMID 9484840, 23397142]; STAT3 (IntAct/BioGRID/HPRD) [PMID 9484840, 25241761]; STAT5A (IntAct/DIP/BioGRID/HPRD) [PMID 9484840, 25241761]; STAT5B (HPRD) [PMID 9484840]; STC2 (IntAct/BioGRID) [PMID 35384245]; STIM1 (IntAct/BioGRID) [PMID 35384245]; SYNGAP1 (BioGRID/HPRD) [PMID 1374684, 7678051]; TEK (IntAct/BioGRID) [PMID 35384245]; TNK2 (BioGRID) [PMID 19815557, 25257795]; TPTE (IntAct/BioGRID) [PMID 28065597]; TRIP11 (IntAct/BioGRID) [PMID 35384245]; TRIP6 (IntAct/BioGRID) [PMID 25416956]; TSPAN15 (IntAct) [PMID 26686862].
PDGFRB interacts with TSPAN5 (IntAct) [PMID 26686862]; TYK2 (HPRD) [PMID 8657151]; TYW1 (IntAct/BioGRID) [PMID 28514442]; UBA52 (DIP) [PMID 21245321]; UBB (IntAct/DIP/BioGRID) [PMID 21245321, 28514442]; UBC (IntAct/DIP) [PMID 21245321]; UBR4 (IntAct/BioGRID) [PMID 35384245]; USO1 (IntAct/BioGRID) [PMID 35384245]; USP8 (IntAct/BioGRID) [PMID 35384245]; VAPB (IntAct/BioGRID) [PMID 35384245]; VAV1 (BioGRID) [PMID 10938113, 22974441]; VAV2 (BioGRID) [PMID 10938113]; VAV3 (BioGRID) [PMID 10938113]; VEGFA (IntAct) [PMID 17470632]; VIRMA (BioGRID) [PMID 29507755]; XPO1 (IntAct/BioGRID) [PMID 35384245]; YES1 (IntAct/HPRD) [PMID 7685273]; ZFYVE16 (IntAct/BioGRID) [PMID 35384245]; ZZEF1 (IntAct/BioGRID) [PMID 26496610].
PDGFRB is in a complex with PDGFA (IntAct) [PMID 14681455, 15207811]; PDGFB (IntAct/CORUM) [PMID 7679113, 11331882, 14681455, 15207811, 18483217]; PDGFC (IntAct) [PMID 14681455, 15207811]; PDGFD (IntAct) [PMID 11331882, 14681455, 15207811]; PDGFRA (IntAct) [PMID 11331882, 14681455, 15207811].